microRNA set: LRRC59
Species: Homo sapiens
Database: miEAA, miRTarBase mature

microRNAs (43):
- hsa-miR-1-3p
- hsa-miR-106b-5p
- hsa-miR-10b-5p
- hsa-miR-1245a
- hsa-miR-1321
- hsa-miR-142-3p
- hsa-miR-155-5p
- hsa-miR-1915-3p
- hsa-miR-205-5p
- hsa-miR-206
- hsa-miR-31-5p
- hsa-miR-331-3p
- hsa-miR-3688-5p
- hsa-miR-4270
- hsa-miR-4303
- hsa-miR-4441
- hsa-miR-4474-3p
- hsa-miR-4509
- hsa-miR-4682
- hsa-miR-4726-3p
- hsa-miR-4739
- hsa-miR-4756-5p
- hsa-miR-488-3p
- hsa-miR-5087
- hsa-miR-511-3p
- hsa-miR-548l
- hsa-miR-548n
- hsa-miR-5681a
- hsa-miR-5689
- hsa-miR-613
- hsa-miR-6730-5p
- hsa-miR-6754-5p
- hsa-miR-6764-5p
- hsa-miR-6840-3p
- hsa-miR-7-5p
- hsa-miR-7106-5p
- hsa-miR-7108-5p
- hsa-miR-7113-5p
- hsa-miR-766-5p
- hsa-miR-7977
- hsa-miR-8062
- hsa-miR-8079
- hsa-miR-891a-3p
